Organism: Drosophila melanogaster
Source: FlyEnrichr library GO Cellular Component 2018
Set type: genes annotated to a Gene Ontology cellular component

Genes (44):
- Ada3 (transcriptional Adaptor 3)
- ADD1 (ADD domain-containing protein 1)
- Adf1 (Adh transcription factor 1)
- Asciz (ASCIZ zinc finger protein)
- BEAF-32 (Boundary element-associated factor of 32kD)
- CG8677 (uncharacterized protein)
- Chd1 (Chromodomain-helicase-DNA-binding protein 1)
- Chro (Chromator)
- dany (distal antenna-young)
- EloC (Elongin C)
- G9a (G9a)
- Gug (Grunge)
- HDAC1 (Histone deacetylase 1)
- HP1c (Heterochromatin Protein 1c)
- Hsp83 (Heat shock protein 83)
- JIL-1 (JIL-1 kinase)
- lawc (leg arista wing complex)
- Marcal1 (Marcal1)
- MBD-R2 (MBD-R2)
- Mlf (Myelodysplasia/myeloid leukemia factor)
- mof (males absent on the first)
- moi (modigliani)
- Ndf (Nucleosome-destabilizing factor)
- Nlp (Nucleoplasmin)
- nsl1 (non-specific lethal 1)
- Polr2D (RNA polymerase II subunit D)
- pzg (putzig)
- Rcd5 (Reduction in Cnn dots 5)
- REG (Proteasome regulator gamma)
- spt4 (spt4)
- Spt5 (Spt5)
- Spt6 (Spt6)
- Sry-beta (Serendipity beta)
- Sry-delta (Serendipity delta)
- Sse (Separase)
- TH1 (TH1)
- tHMG1 (testis-enriched HMG-box-containing protein 1)
- tHMG2 (testis-enriched HMG-box-containing protein 2)
- Tip60 (Tat interactive protein 60kDa)
- Utx (Utx histone demethylase)
- vtd (verthandi)
- woc (without children)
- Xpd (Xeroderma pigmentosum D)
- z (zeste)

Gene set: polytene chromosome interband (GO:0005705)
